Organism: Homo sapiens
Source: Harmonizome dataset ENCODE Transcription Factor Targets (part 3 of 4)
Set type: transcription factor
Association: target gene-transcription factor associations by binding of transcription factor near transcription start site of gene
Measurement: transcription factor DNA-binding by ChIP-seq

Genes, continued:
AGA, LILRB3, HOATZ, LOC100129361, DSTN, CPNE7, CUL2, ATP6V0C, GABARAPL2, LAPTM4A, HHEX, FGF7, KRT23, KRT8P41, ACOT4, GYG1, CDC123, CAPN9, HSBP1, ALDH3A2, MIR3202-2, KIFAP3, KCNB2, CHD6, ATP13A1,
KLHL22, CNPY1, CALR3, GPX7, MIER1, DNAJC27, KRTAP19-7, FBLN2, AMPD3, AIRE, LTBP1, FBXL3, H2BC3, FOXD3, MIR3200, LRRC75B, CWH43, CLEC2B, KCNAB2, FATE1, MRM2, ANKRD54, CAMK2G, ALKBH5, GDF1,
LZIC, LIG1, NEFM, NCKIPSD, NGDN, CEP63, MSMB, MCF2L2, LOC100129046, ITCH, JMJD1C, CTLA4, DYNC1LI2, ITGAX, ETV7, MIR4470, C19orf33, ASPRV1, LYG2, CUL4B, NDUFB10, C3orf62, HAUS3, LY6D, C1QTNF8,
KCTD7, CMC4, BUB1B, FGL1, GPR15LG, FOXS1, BPIFA2, ASCL1, DKKL1, IRF3, RETREG1, HOXB3, GPR17, FEZ2, ADGRF3, FGF7P3, CMTM4, KLK15, C1orf115, LAMTOR4, LOC100506085, MIR4479, GTF2F1, DUS2, GABRA2,
GREB1, KRAS, ATL2, NEK2, APOD, CIMIP5, BUD31, MIR345, CCDC116, FRS2, MEGF10, CMPK2, EFCAB8, C18ORF21, CDK18, MIR142, KLK8, LOC729966, CACNA1E, DLX5, AVIL, DCUN1D3, CC2D1B, C3, GAS7,
CHMP1B, COPS6, EEA1, CHRNA2, JOSD1, LOC100287036, MMP25, COX6B1, ADRA2C, HDAC8, COL22A1, MIR4276, CGREF1, MIR3616, CCDC127, CEP120, CALM2, COL15A1, EIF4EBP1, LCMT2, ARL2BP, CIP2A, CEP164, CNOT3, KIF9,
MRPS11, CYP2R1, ACTN3, KRT222, LRTM1, IVNS1ABP, LOC100506136, CMKLR2, KCNH4, KRTCAP3, CMTR2, SNU13, DOCK8-AS1, EFNA2, MS4A10, ATP5ME, AMPD2, CDR2L, LCMT1, FKBP1A, FBXO32, LINC02693, MAD2L2, DNMT1, H1-9P,
ACTL9, ACSM5, DNAJB5, H1-7, IRAG2, IGSF1, HSF2, CELA2B, LINC02389, KATNIP, KCTD19, AKAP19, CYP2E1, ITGAV, NEUROG3, MIR19B1, LPAR3, IDH2, EMC7, ABHD4, ADAMTS17, CFAP44, NAT10, DUT, KIFC3,
HOXD3, ITGAM, EGFR, KAT2B, ADGRB3, KLHL40, ANG, FLJ42351, CRBN, MIR1306, MKS1, NCAPH, ARHGAP22, NDST3, ERP27, EPHA2, IGF2-AS, G6PC1, ABHD12B, CLVS1, EPHB4, KPTN, CDR2, GPR162, MFNG,
FITM1, MCL1, HSD17B3, MIR4757, ALPK2, AQP4, MIR770, MIR3684, MICAL2, DNAJC25-GNG10, LOC100507564, GATA4, MIR4514, MIR504, ATP7B, ISM2, KAT6B, HSD17B12, PJVK, ANKEF1, CACNG8, MASP1, GPR183, MIR4321, ASGR2,
FAM185A, BRMS1, LINC00244, DHX29, MTX2, MRGPRX2, DPY30, BTNL10P, FMR1, H2BC13, GRIA3, GCA, CCDC69, CTBP1, KRTAP10-4, KCNN3, AKR1B1, LIX1L, DNAJB2, CBR4, NEAT1, ALMS1, ELL3, PLPPR2, HERC2P3,
GABBR1, KCNK10, C21orf91, GRM3, LOC613037, CDKAL1, GNA11, EGFLAM, ALX4, ADORA2B, ADAMTSL4, MRRF, KCND1, LCORL, COPB2, COA1, CCDC9, DHRS4L1, FAR1, MPHOSPH9, KCNB1, ITPRIP, DET1, MIR3605, ISX,
BCLAF1, JMY, DNAJC3, KIF14, NCALD, HDHD5-AS1, CYP1B1-AS1, CCL4L2, ACTL10, MIR3973, IFIT1, CDC27, CEP55, GPBP1L1, CCNT2, MGAT2, C20orf141, CDK5RAP3, EPDR1, EID1, EEF1E1, COL6A5, KLF4, POU2AF3, LIG3,
NDN, MPRIP, GABRQ, METTL22, DEXI, L3MBTL2, DNAJC5G, ID1, TMEM273, DMXL1, CD68, CHAC1, HNRNPA1, LOC100133920, GLOD5, KRT16, BRI3BP, NAXE, MYRF, CPB1, GPR50, CCDC80, MIR3124, LAMP1, KIAA0586,
MYL5, MIR1908, LAMTOR5, LINC00472, MRPL9, AMDHD1, FBXL18, CDK12, AMT, HPF1, ECSCR, COQ10A, HSFY1P1, LGALS8, MRNIP, CIAO1, C22orf39, BCL2A1, ARRB2, MISO1, ACBD7, SHLD2, MYO10, IL6ST, MIR1247,
MIR632, B3GNT7, FITM2, ASGR1, HECTD4, CLUHP3, ABHD1, NCCRP1, KCNQ1, FCRL5, FAM91A1, MIR23B, DPH5, CTPS1, ARB2BP, MIR663B, KCNK13, KIAA2013, MED13, AHCY, GPR176, GMPR2, ECHS1, SIRAL1, CHIC2,
MMP16, GPR82, CORO2B, GPR152, HDDC3, CYP4F3, ABHD10, GAS6, LPCAT3, CASC2, CFDP1, ALOX15B, ANKRD20A2P, CAPS2, MBD3L2, MIR4708, HSF4, GPR22, H2BC4, HS3ST3B1, GYPE, DPY19L4, ADAMTS7, MPC1, MIR4429,
CNNM2, HPSE2, IFNAR2, GUSBP1, GPSM1, MYL2, MAML3, WDCP, EPHB1, BPTF, MIR1304, NCOR1, MTA3, CDK5RAP2, ADAM23, CREB3L3, DIPK2B, GAL3ST3, CSGALNACT2, AP2S1, CTAGE1, ASPA, CSRNP2, LRGUK, FGF12,
LY6G6E, CCNQP1, ARMCX6, GPN1, KRTAP4-8, ELMO3, APOBEC3H, COASY, IZUMO2, BLOC1S4, FZD9, CTC1, ISL1, ARL10, HNRNPH1, KIAA1586, HNRNPLL, NBPF15, MYOCD, DUSP8, EMC6, MOCOS, HAO1, LRP2, ALDH9A1,
FREM1, HERC2P4, KLHDC7B, ATP11AUN, MIR484, MORN5, CRISPLD2, DDX27, DHX9, JAG1, DANCR, KLF3, CST9, LONP1, ADM2, GLS2, FOXA2, IL2RA, AFDN, DDX54, MSL3, BNIP5, KRTAP20-4, KCNIP2, BTN2A2,
MIR24-1, DCAF17, CARM1, CYFIP1, AAR2, CCDC177, FZD3, MIR1914, CDH13, HARS1, FASTKD3, MICB, LOC389033, ARHGAP5-AS1, HPS4, CPXM1, CXCL1, INSYN2B, FLRT3, ACVR1B, MIR629, LRRC66, GBE1, MIR4301, ALDH1L1,
GNG12, AK8, EYA1, DIPK2A, KLLN, HVCN1, FABP1, FAM174B, GHITM, IDI2-AS1, MIR590, C1orf21, FXYD5, CWC25, LOC100505978, IL27, IVD, CACNB4, MIR4288, MIR3655, DCAF12L2, HAGH, GBP4, TAFA4, COMMD3,
AKTIP, GALK1, MSTO1, LOC728752, ADGRE4P, DGKB, GARIN3, ATAD5, ATP6V0D1, BNC2, SACK1F, EIF3M, HIKESHI, ALKAL2, MIR449B, ISLR2, FOS, CXorf65, CHD8, FMO2, ATXN7L2, LUC7L3, MSRB1, NGB, GRWD1,
FUZ, NDUFB3, APP, IL36A, C1QL3, KCTD2, BCL2L12, HSPB1, FRRS1, ETV5, EXPH5, COG3, H3C7, MIR1208, ARL11, FGR, H1-0, MIR320C1, NSG2, LY75-CD302, ERI3, KIF20B, DPPA5, MRPL19, DTX3,
EXOC6B, LOC100505658, HCG25, CLCN4, HERC1, ABCC2, ENO1, FLVCR1, CCDC120, MAOA, MMP7, FN3K, LVRN, ABCC8, KLK4, B4GALNT3, DSCAM-AS1, GLRX2, CPA4, IGFBP3, RFLNB, MLH1, E2F6, GPM6B, DEFB132,
DHX8, AMMECR1, LHX4, DNAJB12, DARS1, DYNC1H1, MIR199A2, FBXL2, NDOR1, FAM86B2, NFIX, KXD1, CPEB4, LRRC20, MINDY3, ATG4A, LINC00173, GCM1, FCHO1, GOLGA8B, ARL14EPL, NFYA, GRAMD1C, KHDRBS2, CADPS2,
MIR4469, KLRC2, DAO, LGR6, EAF2, MIR3689E, EPS15, ACSM4, ECSIT, IPCEF1, GRK6, C2CD3, LHX2, COMT, ADD3, EGOT, CRY2, CITED4, MSH4, ART5, CRACD, ATP6V0E2, IKBKE, GSTCD, QTMAN,
INSC, MSMO1, FAM217B, MED12, ELF3, JARID2, FBXL16, ARHGAP10, GADD45A, LOC100288846, CIBAR1, GPR143, MFAP3L, MYCNOS, MIR3667HG, CYSLTR1, ATP11B, CLPB, DDX59, HMGCLL1, JUP, CALCOCO2, GPAT4, LINC00494, DPPA2,
CYP4F12, DCPS, MUC13, KRTAP12-2, EPB41L4A-AS1, EIF4ENIF1, EDA, LPP-AS2, ACSM1, LENG9, KCNC4, MOGS, DNASE1L1, DRC11, CDC26, ARHGEF5, COLGALT2, KRT20, GRAMD1A, EWSR1, DAGLB, DNAAF3, LOC100130691, KCNJ10, LOC63930,
CASP8AP2, C1GALT1C1, CEP85, SHISAL2A, EXOSC1, ANKRD34B, HSP90AB1, ALCAM, ARMC6, KRT25, GNGT2, GTF2H1, LIPC, CEL, TSLIG3B, DAB2, ARF4, MBNL2, ATP5F1C, AKAP5, MIR3180-4, CDC73, LIN9, IL18RAP, AHCYL1,
LRSAM1, LOC100505795, CARD8, GPIHBP1, C19orf12, ABCG4, EPB41L4A, ABITRAM, HDGFL3, ARHGEF12, ANKRD45, DHH, CEACAM3, APOBEC3A, ADGB, LOC100129620, CLIC3, ERLEC1, JMJD8, CPLX2, C1QTNF2, INPP5D, B3GNT6, ABCD2, HCRT,
CBLN4, CLDN14, KCNJ8, SLIRP-OT1, ENTPD8, MDFIC, DNM1L, MRPS14, MIX23, GRM4, ACVR1, CAGE1, HLCS, C8orf74, C1QB, IRAK3, APOBEC1, CLEC4E, LRRC8C-DT, MRPL44, GALR1, MTPAP, ATP1A4, DERL3, NAALADL1,
BRME1, AQP1, MIMS2, SEPTIN4, CCR2, MTERF4, ARSJ, LOC339593, H3C2, NADK, GJA1, AXDND1, TMEM268, LOC100379224, AAGAB, MRPS22, HSD17B10, HERPUD1, IQGAP3, CHMP1A, DNAI7, MIR301A, HIBCH, CENPH, DNAAF5,
H2AC4, MMP17, AGBL2, FNDC8, LRRIQ3, GATAD2B, ANKRD40CL, MIR548H4, ARPIN, KCNJ18, ETV4, AFAP1L1, MCRS1, NAALAD2, LOC375196, LMLN, TSLIG2, CA5B, HR, MIR1184-3, LRRC8B, CLIC5, CYBB, CBLC, CENPM,
FLJ37201, CD70, MIR4508, MIR302A, MIR4750, CALM1, ODR4, LIN7A, GALT, BANF2, BCL6, CCNB1IP1, MIR4311, HOXD13, MECR, GON4L, CD83, ME2, LOC283335, KLRC3, CPE, FIS1, GABPB1, CCNJ, GNPTAB,
GAREM1, CMTM5, ATP8B1, CWF19L2, HEXA, MOSMO, MIR375, ALG13, KLHDC8A, BKGD, DUX4L7, NAA15, NFE2, FSTL3, C1QTNF7, BRD1, CSF3R, LOC100499194, DNAJC7, TRAPPC14, CNST, MPP1, H2AB2, KIAA0513, ALDH1B1,
ARAP2, ANGPT2, FAM66A, IL1A, EXT1, ADAMTS10, HTRA3, ADAMTSL3, MIR320B2, ZBED11, CWC27, KRTAP10-10, CD180, CCL3L1, H3C15, MIR567, LOC100499484, KIFC1, KLF2, MAP4K4, GPBAR1, MYO1B, DPM2, EPG5, CNOT7,
DUSP26, NACC1, RUSF1, CSPG4, KDM5B, CARD11, HIC1, FLJ44511, AFTPH, MCPH1, CLDN15, FGFBP1, LOC102723903, ECHDC3, CPS1-IT1, CCT5, MORF4L1, FMO1, CENPI, NEIL3, ATOH8, GCM2, LINC00473, CYGB, FRZB,
DGKZ, MXRA5, WASHC3, BCL2L2-PABPN1, GLIPR1L1, LHPP, MT2A, TASOR, ACTR3C, IZUMO1, SLX9, MARVELD1, GIPC2, LINC00115, DBH, FCF1, IFI30, CAMSAP1, FMN1, FAM135B, FAM53C, MYBL2, LRRFIP1, ANKHD1-EIF4EBP3, MIR483,
LYL1, MST1, IGFBP4, FSD2, MIR133A2, HENMT1, EMCN, AGFG1, FASTK, C2orf15, CISD3, BEX2, LOC100507217, MIR4781, LINC01816, FNDC4, CACUL1, CYTH2, BRD9, CCDC138, ADCY4, MRPL20, COG6, CCDC169, KLHL41,
MYH10, GADD45B, MAGI3, KLC1, HBG2, GRIN1, LOC374443, MIR586, LARP6, LYPD6, BTN3A2, EIF3H, CCDC178, CDX4, NAPB, CUX2, NHP2, COX8A, FTHL17, SPMIP5, BECN1, HAUS6, MARF1, CLP1, LTN1,
DNAJC28, MAP2K6, ITGB1BP2, GXYLT1, CDH24, IMMP2L, FBXO44, KIAA1549, ALDH4A1, KLF13, CCNL1, CCDC88A, LTAP1, FSIP2, GNAO1-AS1, ADGRE5, ITPKC, INPP5B, LOC286059, COQ3, ERP29, IFT22, AGL, MOCS1, GINS2,
ARLN, MRGBP, MNT, MIR4520-2, CHST12, ETFBKMT, KIF17, AOC2, RBIS, C12orf42, LOC100506083, EXOSC8, CACNA1D, LOC100192426, MRPS25, ANXA2R, CFAP300, GRHPR, KIF26B, MIR3662, NIBAN1, HINT2, GMPR, FRS3, DGAT2,
HDAC4, ARL6, HSD11B2, IGDCC4, DUSP23, DNAJC1, CAPN8, MR1, AAA1, CD96, NDEL1, MDM4, ATAD3B, AGAP3, NALF1, MANEA, IL6, ATG13, CYP7B1, HSPB9, CHST11, MIR3155A, FBXW7, CNTN4, ABCE1,
GALNTL6, CPSF3, MYPOP, FOLR3, FAM151B, IMPA1, ABCD3, ENC1, CPT1B, ELAC1, MIR4443, LINC00460, FGL2, CFAP161, FAM9C, FAM204A, IGFBP6, IL17RA, EXOC2, ACAP3, GTPBP6, MIR144, MIR4707, CNKSR1, BACE2,
LOC100652768, MIR4724, CLPSL1, CLEC4GP1, KIF23, LOC100129518, MTCP1, TNFRSF10A-DT, DCP1B, ARMCX5-GPRASP2, DCP2, CYCS, C5AR1, MIR1199, BIVM-ERCC5, CCDC150, LINC01546, ARHGEF39, GRIN2B, INA, ELOF1, FOXI2, ACY3, NDUFS5, CNIH4,
CHGB, ATP6V1B1, HPS6, CHN1, MYH2, COL11A2, EPHA10, C11orf68, MACIR, RTL8B, LOC100507346, CDC25B, GPR78, ENPP2, AIMP1, KLF16, IL1R2, GALNT3, FAM114A2, FIG4, BCHE, CCDC159, MIR561, KCTD5, H2BC26,
G0S2, MAP3K4, MTA2, COA5, DENND1B, ARFGEF1, FOXN2, CFAP92, FILIP1, FRK, CYTH4, COBLL1, MESD, C11orf71, IFT25, DEPDC1B, MRPL52, DDX51, ABCF1, MBTPS1, MAGI2-AS3, BRIP1, BMAL2, CMC2, CYBRD1,
ARMCX4, CELA1, DHDH, AIRIM, GPR83, INSIG1, LOC100506844, CORO6, MGRN1, BCAS1, GGTLC1, LRP5L, MIR138-1, MAPK8IP3, CFAP299, MS4A3, BEND5, ARG1, APEX2, GARS1, MAG, FBXL17, MAGOH, CCDC14, INSYN2A,
MAN2A1, MIR4475, AMHR2, KLC2, GPR4, BANF1, CDKN2AIP, AQP7P3, LOC152225, IDS, LINC00111, CA7, MMACHC, MGC45800, ALG1, MOCS2, C20orf144, ACSM3, ABO, CDK3, KCTD11, MIR591, CYTL1, MED14, BMP3,
LOC645513, FOXP4, GBP1P1, APBA3, CDS2, FAM24B-CUZD1, EIF3A, FLCN, MIR654, DNAJC6, LOC100289561, CD52, CXXC4, NEUROD1, MYEOV, AIFM2, ALDH7A1, CCDC167, MTHFD1, MIA-RAB4B, ADNP, AHSA1, C12orf56, FAM162B, ANK3,
ANAPC4, DMRTA1, FAU, KCTD21, INAVA, MIR941-3, NIBAN2, C16orf46, CPZ, KDELR3, KLHL21, IKBKG, CMYA5, CFLAR, MCM10, MOSPD3, MIR4729, KNCN, CTDP1, ARHGEF25, MIR3926-1, CD164, NBAS, DEFB133, AFAP1-AS1,
DCAF13, DUSP5, ANGPTL1, MED31, DLC1, HOXB7, BTF3, ATRAID, ARMH3, KIF19, MIR4462, EEIG1, DIMT1, KLHDC7A, CILP2, ALDH18A1, IRX1, MCUR1, LOC100132146, GJB1, DPYSL4, CHLSN, NHLRC2, MFSD2B, LINC00226,
HSPA4L, BASP1-AS1, MIR4312, FUOM, AGPS, ALG1L1P, FER1L6, LOC388692, LIPG, CLDN7, CD164L2, GUK1, ADAM1A, GATM, ARID4A, MAU2, BORA, HAR1B, TMEM266, FAM171A1, METAP1D, MIR615, BCAS2, DEPP1, GRB14,
CMTM7, MAGEB16, MAPDA, MIR4526, MMP23B, COL20A1, ICAM3, FLJ12825, HEXIM2, ARMC12, KLF6, AVPI1, LIN7C, MIR181A2HG, GANC, MVB12B, CCNG2, NEUROG1, CCR5, CSTPP1, DIO1, DECR2, LEF1, LRRN2, MIR548AJ2,
GGT5, KIF13B, CFAP184, FBXL21P, BLVRA, ANKLE2, ING4, ADAMTS20, BBS1, FAM76B, GARIN4, FKBP14, MT1JP, ELF4, MIR4678, HNRNPR, MED28, ARR3, HSD17B2, FOXD1, CCDC60, LOC100130238, HMGXB4, MIR215, ALG2,
MIR202, LINC02872, LOC643201, B3GALNT1, CSMD1, C18orf63, GNB1, MIRLET7B, CCL27, ARPC5, ENKUR, ATG2B, INO80D, MIR374A, NAP1L1, MYOM2, ATP5MGL, GIGYF2, CD86, H3C11, MICU1, LINC00486, KIAA1217, GOLGA2P5, LILRB4,
GALK2, MSANTD3, MON1B, KCNA4, CHRM4, ETFRF1, MEF2D, LBX2, DNASE1, BRINP3, GOLPH3L, AXL, LINC00339, IRF4, MPG, ELFN2, NAPG, BAZ1B, BTG3, MED6, MAPKAPK3, LOC730102, LOC613038, MIR4751, DMGDH,
KCNK3, INKA1, MCCD1, KNG1, LINC00467, WDR97, DTNBP1, LOC643542, FADS3, DHX35, FAM111B, LOC286238, CCDC185, ANKRD39, LOC100130992, MIR942, KCTD20, MIR1251, CCDC54, MIR195, DGKH, LDAH, AVL9, KLRK1, EEF1D,
MORF4L2, EMC10, CDC23, IRS4, MIR4699, ERV3-1, CCDC88C, IL17C, ABCA10, MSRB3, ATP8A1, KMT2D, MPZ, DDI2, BHLHE22, ABHD17C, LPIN2, H4C4, APC, LOC100133315, DACH1, HACL1, ACSL3, ASB8, DPY19L2P2,
LINC00222, CEP295NL, H2AC20, ELF1, DTYMK, MCEE, LOC284023, KLHL30, GIPR, GABRE, MIR1292, NAPEPLD, FUT7, MFSD6L, NEUROG2, C9orf85, BFSP2, GHRLOS, MRTFB, VSIR, GPSM2, ALKBH7, LOC286189, MIR3690, LIMS1,
MTDH, CEP72, DHRS7B, CAPZB, CIC, MAGT1, GK, IL11RA, MIR4291, MYH16, ARB2A, MUC2, COPS5, NCKAP1L, DRC3, KCNJ16, NKAPD1, MTF2, LHX6, CXCL6, ING5, LGALS1, NHLH2, MTX3, MIR190B,
FAM221A, FAM131C, MIR4309, NCK2, ERCC6L, MIR3193, GLT1D1, LOC100268168, BCL10, CNKSR3, BTBD7, KDM3B, MIR4261, CD82, ANKRD26, MTRNR2L10, C10orf62, ADAM2, ACVRL1, NARS1, LOC442497, C12orf76, BCAN, DDX21, ATP10D,
CMTR1, LOC440896, HEY1, CNGA3, BRMS1L, DPY19L2P4, ITPR2, DFFB, CS, MRPL34, LINC00317, MAP1LC3C, MIR1225, MIR1470, FAM78A, MIR941-4, LOC100288181, IL10, C18orf32, FAM178B, EIF2B2, KTI12, LRRC8E, COX10, ABCA6,
MBOAT7, MARCKSL1, KLHL28, CETN4P, CTAGE9, EFS, GABRA4, C9orf163, DYSF, LPGAT1, FOXE3, COX4I2, MIR139, DHCR24, FAM86DP, CES1, FCRL6, ARHGEF19, MZT1, RTRAF, CRISP3, MIR22HG, KIF7, ASIC3, CAPZA2,
MTRNR2L1, MCEMP1, CFAP119, INPP4B, CFAP57, EGR1, MYORG, NCAPG, MIR1343, ARHGAP45, CEP89, ELOVL3, FAAP24, C2orf76, KCP, FAM120A, KCNN2, CXCL8, GPR101, MYCBPAP, HS3ST2, KCNF1, H2BC8, MRPL16, ARFGEF3,
LINC00239, MTHFD1L, MIR4653, MCHR1, FGFBP2, GLUD1, CERS2, CDPF1, CATSPERG, JPH3, CTBP2, GALNT12, AP5S1, LMOD1, CSNK1A1P1, MIR4650-2, LIMD1, CORO1B, MYBL1, GRIN3B, DNAJC2, GIP, CXXC5, NCBP2, CRISP1,
ACTC1, DKFZP434A062, HPCA, LEFTY1, MRPS12, GOLT1B, EZR, GTF3C4, METTL3, GBP5, WASHC2A, MMP2, ASAH2, BRD7P3, KPNA4, ELK4, EXOSC2, MIR3170, ADAMTS19, MYF6, BTG4, ASPG, MIR4632, MRTFA, HAP1,
MIR641, MIR1324, GNMT, LOC100506990, FAM133B, GRAMD1B, AGT, AKT1S1, ELMOD2, IL22RA2, LINC01565, FABP5, KANSL2, CTIF, DNPH1, PAXX, ISY1, LAMB4, CCDC92, ESM1, ARHGEF17, MTIF2, ANKRD9, IFITM2, MBL2,
AIFM1, DLD, DIRC1, ARHGAP30, C14orf93, FAM13A, NHEJ1, NAGLU, ITGB6, NFKB1, IL4R, MDH2, AUP1, LINC00589, MRPL39, AGO4, C2CD4A, LRRC8D, FDX2, HACD2, HERC2P2, COL4A5, LIAS, LOC283710, C1QTNF4,
NDUFA7, DCAF4L1, ADAM29, NICOL1, LGALS8-AS1, MMRN1, HSPA5, DDX23, ITFG2, ANKHD1, TENT5B, CLSPN, ANKRD50, TMT1A, ALS2, FAM138C, DDIT4, HSDL2, LOC100287010, ASCC2, ADCY2, CMAS, GUSBP5, GABRP, BAALC,
FAM223A, BEST1, FBXO4, CTNNA1, FRMD6-AS1, ARHGAP42, DCTN5, MMD, KBTBD8, NDUFA12, LMTK2, NCOA3, CNPY2, ANKRD27, FXYD6, GYG2P1, LOC100132735, ISM1, APOO, GPR149, LINC00052, DENND2D, AP3S2, C11orf21, FEM1B,
ANPEP, LRRC39, KCNRG, CLDN4, FKBP10, CFL2, C11orf58, CYBC1, MRAS, ING1, HSD17B7, CCDC9B, IGFBP5, ICAM5, NCOA6, LOC653486, ABRAXAS1, LSAMP, H3C4, H3C8, CCNG1, EVI5L, ACTR1B, DHRS2, MARCHF1,
MALL, MIR205HG, GRPEL2, AKNAD1, LOC100128239, LYZL6, CRAMP1, GAREM2, KMT2B, EIF3K, MIR4471, COL21A1, HBA2, CKMT2, LOC100130451, IQCF6, DNAH3, CD84, DHRS4-AS1, KPNA3, LOC221122, GCH1, MIR3663, EPC2, FCHSD2,
BUD13, GDE1, MRPS18B, FAM86FP, CXCL14, BPHL, NDUFB11, AP4B1, FLJ30679, ABCC1, MIR219A1, NEFH, DCBLD2, MIR1469, GNB2, CLEC3B, ACP6, PLPPR3, LOC200726, MUC5B, GDF15, A1BG, LCN12, MIR548C, CCT6A,
HOXC10, NAA60, CD200R1L, ARID4B, GAPDHS, GGT6, DNAJC4, NBL1, IL1RAP, CR2, CD38, CC2D2B, CTF1, MIR612, AZI2, KRTAP22-2, ANTXR2, USF3, CLDN1, IFNGR1, H1-10-AS1, EML3, ARSG, MARS1, DUSP14,
DCTN4, CCDC13, LOC440700, LIMD2, ADAP2, LRRC59, MAP3K9, MITF, CITED2, BTNL8, C19orf25, DUX4L5, MIGA2, MIR1226, ATP8B4, CCL24, FBXL5, KLHDC1, AEN, DMAC2, CDKN1C, LNP1, ARFGAP1, MIR532, IGSF9,
APH1B, MLLT11, CA2, CD27, ABCC6P1, MAB21L3, METTL26, LINC00221, APC2, AKAP9, EGR2, CFAP61, NAV2, CCDC91, GRM6, NF1, FAS, GPR156, IER2, LOC728392, MYO5C, HNRNPA1L2, HCG4, ATP5F1A, EXOC4,
ILK, LOC100289230, API5, COL24A1, ASB9P1, CHL1, MPZL2, ECD, EOLA1, COXFA4L3, MAP4K2, HSPA1L, GON7, CST3, RPP38-DT, GALP, GARRE1, MMUT, FAM3A, ASIC2, ECM2, CCM2, HERC2P7, HTRA4, LRRC70,
ANKS1B, C20orf203, RMC1, CTCF, HRH2, AGXT, MIR4325, DNAJC5, MIEF2, DNAJC9-AS1, BAG5, LOC100131564, SHISAL2B, KCNIP3, IBTK, ITGB5, SPEN-AS1, CACNA1H, H4C8, MIR455, BHLHE40, ABCG8, HP1BP3, INPP4A, CFAP141,
MIR762, SPACA9, DCAF4L2, KCTD18, CYP24A1, DMBT1, DORIP1, AUNIP, CFAP73, MIR4328, ARGLU1, DLEU7, FAM86EP, LIMS4, FAM110C, CCDC158, HPX, IRS2, AADAC, CAMKK1, INPP5J, GYS1, ASXL2, ASIC4, HAO2,
LYN, MIR941-1, ACADS, MAP3K10, GABPA, ECHDC1, FREM3, FBXO36, CDK2, GALNT14, ACAD9, CAPN10, MIR3646, BIVM, GMNC, GLB1L3, HOXB2, AGMO, KRR1, DNAJC25, DDX3Y, MIR155, DICER1, GNA14, KIAA1614,
IL15RA, HSPE1-MOB4, HNRNPUL2-BSCL2, MIR3925, ANO10, CLBA1, FAR2, IFITM5, GYPC, MATR3, HMGB3, ACSL1, CARTPT, CYB561D2, FLYWCH2, LOC100133331, LRRC8A, KCNK15, ACY1, ATP5MC3, BCAT2, LGR5, GPRIN2, CD276, ARPC4-TTLL3,
GOLGA8EP, CHRDL2, MIR27A, LOC148413, AIG1, MSTO2P, ATP6V0A4, DDIAS, MEPE, H6PD, NDRG3, ANKRD55, MFHAS1, BRWD3, FSD1, LIN37, MIR802, CAMKMT, VEGFD, LOC285627, HLA-G, LIPN, LOC220729, BTBD9, FBXW2,
MIR101-1, LINC02897, NAA50, KLC3, ANGPTL6, GLYATL1, AMBP, ECT2L, NECAB2, DRG2, DSEL, HCST, CCL28, CD160, ATP6V0A2, A2ML1, NDE1, GAN, FANCD2OS, HASPIN, CUTC, BRD10, EIF4EBP3, MIR4687, NOPCHAP1,
IPO8, FOXD2, DNAJB8, MRPL50, DCPH1, LRRC61, ANKRD12, RRM2, CALR, CDKL2, ADGRG7, APOBEC3C, MIR4509-1, COG4, KRTAP12-1, ARL1, ARHGAP29, ERVFRD-1, HNRNPUL2, CHRNB1, EPM2A, EEF1B2, JAM3, LOC100128714, GTF2IP1,
MIR3122, GSDMB, HBZ, MON2, EGLN3, EVL, CHKB, TAFA3, GPR15, CD74, CYP17A1, CYP46A1, FCER1A, ALG9, FZD1, ITPR3, LTB, MESP1, CNP, CHST13, EFNA4, MTHFD2, MMP19, AVP, IRAG1-AS1,
DNAJC9, ACOT12, HDHD2, CASP8, PGBDF, CFAP206, FXYD6-FXYD2, DPP9, ERICH6B, GM2A, ESR1, BACH2, COPZ1, GNLY, FAM131B, SRARP, HOXA13, JUNB, KCND3, COPG1, MSH2, LHFPL4, MIR320C2, ARRDC4, KASH5,
INTS13, CTBS, FLOT2, MGLL, C15orf61, SLC71A1, ADCY5, TENT5A, FAM50A, DUSP28, ARPP19, COQ7, HIF3A, LMBR1, ELAVL2, MIR3677, KPNB1, ADCY8, EMC9, CPTP, FARP1, LIMA1, GLIS3-AS1, MIR2392, KCNQ4,
EMB, METTL5, FLT3LG, FIBCD1, DYDC2, KLHL6, CRCP, FUT3, MTMR3, IDI1, FBXO34, GAS5, MBD3, HIF1A-AS2, AP4M1, KDM4A, MBIP, MTUS1, ZNG1F, NCF1C, JRK, EFNA1, LRRTM4, MELTF, NHSL1-AS1,
KLHL9, JMJD7, CCL17, LOC388942, HSP90AA1, ESF1, FCGR2B, FARSB, MIR21, MLPH, ABHD14A-ACY1, KANK4, CCDC136, CLSTN2, TEKTL1, DIAPH1, EIF3B, ABHD17A, KIAA0753, MTTP, CORO1A, G6PD, FETUB, CYLD, GINS3,
KLHL36, CCNQ, EZH2, E2F1, ADH4, CRLF2, BPNT1, LOC100506178, HOXC9, ACKR3, COL4A3, CDC7, KPNA6, MIR548AD, MATN2, INMT-MINDY4, ETV6, RTL10, CATSPERD, NDUFAF2, KCNN4, CD28, ASPNAT, INHBE, LOC100507053,
FAM86C2P, MIR4313, ASTE1, MED13L, CNPPD1, LOC440117, ATP6V0A1, MIR4701, MIF, FUS, LHFPL2, MFAP2, MDC1, CDH15, MYO6, MIR1184-1, AEBP2, KCNH7, DARS2, ANKRD11, LOC100190940, FBXO21, DGAT1, LRRC73, GATAD2A,
FERRY3, CA12, LGALS9C, MT3, HTT, SLC33A2, GRINA, CD209, LOC100130417, FAM220A, KCNIP4, KCNS1, CNTN2, BRPF3, IQCE, LDLRAP1, MRGPRE, INPP5A, DIPK1C, TSLIG3C, LOC100506474, FHAD1, GGN, COQ10B, LILRB1,
CRTAM, DSCAM, CNIH1, MTA1, MIR3197, H1-6, EPHA7, CDCA8, MAK, KLF8, NAV3, ACVR1C, JMJD4, KBTBD7, MIR873, ERAP1, C6orf120, GOLGA1, AGPAT3, NENF, CIMIP6, ASCC3, ANKRD35, DNAH17, GPR173,
APOBR, FOXJ1, LGALS17A, ANKRD20A4P, BRI3, ACAT1, MIR3121, AP1M2, MTRNR2L8, LOC441666, MRPL22, CHRD, BAALC-AS2, ACOT1, MTRNR2L2, NAB1, LOC642929, LOC400548, ATAD2B, CYBA, DKK4, KIF27, CHURC1, HES6, MIR218-2,
MIR153-1, CREB3L4, FOSB, MIR378D2, PGCKA1, ANAPC13, MCM4, E2F4, MIR4252, MYH14, CTSL, DCAF16, DYNLT3, ARF1, MAD2L1BP, FBXO16, INPPL1, NFAT5, FAM13B, MOBP, LOC339803, CREBRF, SPMIP6, IGFBP1, NMRAL2P,
MIR429, INHBB, DUSP29, LKAAEAR1, MIR365A, ATP6V0D2, MIR4740, CD34, HPS1, IL5RA, DLEC1, CADM4, ITGA1, H2BC9, GTF3C6, C1orf220, CDC37L1, CD248, ADAMTS6, LAT2, MKI67, AQP8, DTHD1, CCDC160, CCDC50,
LOH12CR2, H1-4, LOC100507537, BAZ2B, MSRA, LANCL2, AHCTF1, ADAM8, ENPP7, CTSA, DNHD1, ITGB3, EPOP, IL17RE, CRNDE, ACTR2, WHRN, ABCA1, DPM1, LYSMD3, LRP6, CAPN5, CRTAP, CYTH3, AADACL2,
CEP250, ATR, CDC42BPG, DCAF5, MIR141, CHST3, ANAPC5, ASB17, MAPKAPK2, EME2, APRT, BCKDHB, LARP7, LSM12, HIGD1B, LINC03042, LRRC36, HYCC1, ARMCX2, MTRF1, GSTM5, MCFD2, LRRC31, LMX1A, LAMP2,
CLCA1, IFRD2, GSX1, LMNA, CWC22, KCNAB3, LTC4S, EIF4EBP2, HPR, KIF4B, HCN2, CEP19, FAM222B, ANKRD13B, MIR5100, LOC283914, KRTAP10-5, CISD2, IL9R, CHKB-CPT1B, AKAP13, FBXO45, C1orf56, HSPB6, LACTB,
DHX16, DTNB, MIR4521, EPC1, LRRCC1, MFSD11, IPO7, GLI4, MIR600, MIR210, KCNJ13, FGFBP3, CUEDC2, ILKAP, MIR7-2, SACK1E, MIR548B, BCL7B, KAT5, KCNS2, KCNA3, GSTT1, FGF10, GRIP1, LINC01465,
LOC442028, HYOU1, EPS8L1, FZD8, H2BC17, GPR132, EDARADD, LOC157273, DPPA3, IRF9, CNTD1, ATXN1L, EPS8L2, MAGEH1, ITIH5, MLXIP, MACF1, KGD4, OTOAP1, MMP15, SELENOI, KIZ, CIAO2A, FAM117A, MIR941-2,
IGF1R, NAALADL2, GCC1, AMOTL1, ASB1, CDRT15P3, IKZF3, ANGEL1, PALS1, CTPS2, GPD1L, EFNA3, ACSS1, LOC646762, ATP5MF, CEP83, CATSPER2, MDP1, GDPD4, KCTD3, DUSP19, CDO1, DAND5, MLX, C5AR2,
MBD1, LOC389906, MYO9A, MTERF1, BCL2L14, EPRS1, GANAB, GALNT13, DDX19A, DPH3, CHD7, PEX39, C12orf60, GLO1, CTNNAL1, CPM, CYP4Z2P, MIR3912, GYPB, GPHRA, CD302, NAV1, LRRC4C, KAZN, BCL2L10,
KCNMA1, GPR180, MIR181D, CCNB1, AKNA, H4C11, JDP2, GMEB1, C3orf18, EMILIN3, COPRS, CNOT1, FAP, MBD2, GHSR, KEL, BRCC3, HLA-DQB1, GMPPB, ARHGAP27P1, GABRD, MIR3188, FMC1, FAM117B, FUNDC1,
MIR4726, MLIP, DNAH8, CERS4, HNRNPDL, CACNA2D1, MIR181C, PCARE, GRB10, DNAJC22, CCM2L, LY6K, RUMY4, MRPL27, MIR4797, CHD1, MICOS13, NFKBIZ, DEPDC4, MUS81, BTC, CSRP1, AKAP17A, ACOD1, MRPL45,
FAM20B, CCNT1, FNDC3A, CACNA2D4, KCNH1, KIF21A, MGP, NAGPA, CLECL1, C1QL1, GRIA4, LINC00612, CRAT, MMP3, MIR639, CZIB, PEAK3, HPCAL1, BHLHE41, MYCBP, ATP1B3, FAM13C, MAGI2, NCAM1, CCER1,
LOC285626, GSS, NAA80, ANKS1A, DLG1, ADCY10, C5orf15, MIR4258, GEMIN8, H4C13, BAZ1A, CCT8L2, AZGP1, ARHGEF4, HCCAT5, GJB6, NFATC2IP, MCOLN1, BAK1, ZFTRAF1, CRYBA4, GRK4, LINC00574, EVA1A, LRPPRC

Set: EP300
E1A binding protein p300. This gene encodes the adenovirus E1A-associated cellular p300 transcriptional co-activator protein. It functions as histone acetyltransferase that regulates transcription via chromatin remodeling and is important in the processes of cell proliferation and differentiation. It mediates cAMP-gene regulation by binding specifically to phosphorylated CREB protein. This gene has also been identified as a co-activator of HIF1A (hypoxia-inducible factor 1 alpha), and thus plays a role in the stimulation of hypoxia-induced genes such as VEGF. Defects in this gene are a cause of Rubinstein-Taybi syndrome and may also play a role in epithelial cancer. [provided by RefSeq, Jul 2008] (NCBI Entrez Gene Database, 2033)
Link: http://www.ncbi.nlm.nih.gov/gene/2033
